GO term: alkylbase DNA N-glycosylase activity
Species: Schizosaccharomyces pombe
Database: Gene Ontology annotations
Description: Catalysis of the reaction: DNA with alkylated base + H2O = DNA with abasic site + alkylated base. This reaction is the hydrolysis of DNA by cleavage of the N-C1' glycosidic bond between the target damaged DNA base and the deoxyribose sugar to remove an alkylated base, leaving an apyrimidinic or apurinic site.
Identifier: GO:0003905
Synonyms: alkylbase DNA glycosidase activity; DNA-3-methyladenine glycosidase II activity
Parent terms: is a DNA N-glycosylase activity
Child terms with annotated genes: DNA-3-methylbase glycosylase activity (1); DNA-7-methylguanine glycosylase activity (1); DNA-1,N6-ethenoadenine N-glycosylase activity (1)
Aspect: molecular function
Evidence codes: EXP inferred from experiment; IDA direct assay; IEA electronic annotation

Genes annotated directly (1):
- mag1 (DNA-3-methyladenine glycosylase Mag1): enables, IDA PMID:15722486; IEA

Shown not to apply (1):
- mag2 (DNA-3-methyladenine glycosylase Mag2): enables, IDA PMID:23245849; EXP PMID:23273506
